# Lung Injury

Organism: Mus musculus
Source: miEAA, miRWalk Diseases mature

microRNAs (1):
- mmu-miR-127-3p
